Organism: Canis lupus familiaris
Source: Gene Ontology annotations
Aspect: biological process
Evidence codes: IEA electronic annotation

Genes annotated directly: involved in, IEA (5):
- BMP4 (bone morphogenetic protein 4)
- ID2 (inhibitor of DNA binding 2)
- NOG (noggin)
- TGFB2 (transforming growth factor beta 2)
- TGFBR2 (transforming growth factor beta receptor 2)

GO term: membranous septum morphogenesis
The process in which the membranous septum is generated and organized. The membranous septum is the upper part of ventricular septum.
Identifier: GO:0003149
Parent terms: is a anatomical structure morphogenesis; part of ventricular septum morphogenesis
